# Raji

Organism: Homo sapiens
Source: Harmonizome dataset Sanger Dependency Map Cancer Cell Line Proteomics
Set type: cell line
Association: gene-cell line associations by differential expression of genes across cell lines
Measurement: protein expression by mass spectrometry

Higher abundance (100):
- SNX2 (sorting nexin 2)
- YWHAB (tyrosine 3-monooxygenase/tryptophan 5-monooxygenase activation protein beta)
- LOC105371474
- PSME1 (proteasome activator subunit 1)
- RPIA (ribose 5-phosphate isomerase A)
- MROH2B (maestro heat like repeat family member 2B)
- BPNT1 (3'(2'), 5'-bisphosphate nucleotidase 1)
- DNPH1 (2'-deoxynucleoside 5'-phosphate N-hydrolase 1)
- STK4 (serine/threonine kinase 4)
- RRM2B (ribonucleotide reductase regulatory TP53 inducible subunit M2B)
- PSME2 (proteasome activator subunit 2)
- PRDM15 (PR/SET domain 15)
- PHPT1 (phosphohistidine phosphatase 1)
- NEK9 (NIMA related kinase 9)
- DFFA (DNA fragmentation factor subunit alpha)
- PIP4P1 (phosphatidylinositol-4,5-bisphosphate 4-phosphatase 1)
- HPRT1 (hypoxanthine phosphoribosyltransferase 1)
- APIP (APAF1 interacting protein)
- PIP5K1C (phosphatidylinositol-4-phosphate 5-kinase type 1 gamma)
- GAN (gigaxonin)
- IMPDH1 (inosine monophosphate dehydrogenase 1)
- PFAS (phosphoribosylformylglycinamidine synthase)
- EEF1E1 (eukaryotic translation elongation factor 1 epsilon 1)
- TIGAR (TP53 induced glycolysis regulatory phosphatase)
- DCK (deoxycytidine kinase)
- PGD (phosphogluconate dehydrogenase)
- IPO5 (importin 5)
- CLUH (CLUH binding protein of NUMT mRNA)
- PM20D2 (peptidase M20 domain containing 2)
- MRPS6 (mitochondrial ribosomal protein S6)
- MVD (mevalonate diphosphate decarboxylase)
- GABARAPL2 (GABA type A receptor associated protein like 2)
- KPNA3 (karyopherin subunit alpha 3)
- THOP1 (thimet oligopeptidase 1)
- IDH3B (isocitrate dehydrogenase (NAD(+)) 3 non-catalytic subunit beta)
- EHD1 (EH domain containing 1)
- IDI1 (isopentenyl-diphosphate delta isomerase 1)
- DDX3Y (DEAD-box helicase 3 Y-linked)
- ZSWIM8 (zinc finger SWIM-type containing 8)
- LYPLA1 (lysophospholipase 1)
- GMEB1 (glucocorticoid modulatory element binding protein 1)
- EIF3M (eukaryotic translation initiation factor 3 subunit M)
- XPNPEP1 (X-prolyl aminopeptidase 1)
- HMGCS1 (3-hydroxy-3-methylglutaryl-CoA synthase 1)
- CSF3 (colony stimulating factor 3)
- NTF3 (neurotrophin 3)
- ATXN10 (ataxin 10)
- ATP6AP2 (ATPase H+ transporting accessory protein 2)
- LRRK1 (leucine rich repeat kinase 1)
- TEX2 (testis expressed 2)
- CDK18 (cyclin dependent kinase 18)
- UBE2V2 (ubiquitin conjugating enzyme E2 V2)
- IDH3A (isocitrate dehydrogenase (NAD(+)) 3 catalytic subunit alpha)
- PUS7 (pseudouridine synthase 7)
- ITPA (inosine triphosphatase)
- MMP3 (matrix metallopeptidase 3)
- ADGB (androglobin)
- DDI2 (DDI proteasomal shuttling factor 2)
- TPP2 (tripeptidyl peptidase 2)
- EIF4G3 (eukaryotic translation initiation factor 4 gamma 3)
- EIF1AY (eukaryotic translation initiation factor 1A Y-linked)
- AIMP2 (aminoacyl tRNA synthetase complex interacting multifunctional protein 2)
- DBI (diazepam binding inhibitor, acyl-CoA binding protein)
- AFF2 (ALF transcription elongation factor 2)
- BCKDHB (branched chain keto acid dehydrogenase E1 subunit beta)
- PDCD4 (programmed cell death 4)
- TUBA4A (tubulin alpha 4a)
- MARCKSL1 (MARCKS like 1)
- NIBAN2 (niban apoptosis regulator 2)
- TCEA1 (transcription elongation factor A1)
- NPAT (nuclear protein, coactivator of histone transcription)
- ADISSP (adipose secreted signaling protein)
- LCP1 (lymphocyte cytosolic protein 1)
- PAICS (phosphoribosylaminoimidazole carboxylase and phosphoribosylaminoimidazolesuccinocarboxamide synthase)
- FABP5 (fatty acid binding protein 5)
- STRBP (spermatid perinuclear RNA binding protein)
- RANBP6 (RAN binding protein 6)
- CYP24A1 (cytochrome P450 family 24 subfamily A member 1)
- MTO1 (mitochondrial tRNA translation optimization 1)
- RPL27A (ribosomal protein L27a)
- PYGL (glycogen phosphorylase L)
- PARK7 (Parkinsonism associated deglycase)
- DNAAF5 (dynein axonemal assembly factor 5)
- ASMTL (acetylserotonin O-methyltransferase like)
- RPL36 (ribosomal protein L36)
- SWAP70 (switching B cell complex subunit SWAP70)
- PNP (purine nucleoside phosphorylase)
- PNMA1 (PNMA family member 1)
- AP1S1 (adaptor related protein complex 1 subunit sigma 1)
- CWF19L2 (CWF19 like cell cycle control factor 2)
- ENO3 (enolase 3)
- CSK (C-terminal Src kinase)
- CLIC4 (CLIC family member 4)
- CCDC88A (coiled-coil and HOOK domain protein 88A)
- DCTN6 (dynactin subunit 6)
- SNU13 (small nuclear ribonucleoprotein 13)
- GRHPR (glyoxylate and hydroxypyruvate reductase)
- LBR (lamin B receptor)
- SGPL1 (sphingosine-1-phosphate lyase 1)
- PEX5 (peroxisomal biogenesis factor 5)

Lower abundance (95):
- NFU1 (NFU1 iron-sulfur cluster scaffold)
- CKAP4 (cytoskeleton associated protein 4)
- RBSN (rabenosyn, RAB effector)
- ZNHIT6 (zinc finger HIT-type containing 6)
- CKS1B (CDC28 protein kinase regulatory subunit 1B)
- POLG (DNA polymerase gamma, catalytic subunit)
- TIMM23 (translocase of inner mitochondrial membrane 23)
- WRAP53 (WD repeat containing antisense to TP53)
- EML3 (EMAP like 3)
- ATP6V0D1 (ATPase H+ transporting V0 subunit d1)
- PCCB (propionyl-CoA carboxylase subunit beta)
- TTK (TTK protein kinase)
- CLPTM1L (CLPTM1 like)
- PSMC3IP (PSMC3 interacting protein)
- PLP2 (proteolipid protein 2)
- ADAM10 (ADAM metallopeptidase domain 10)
- RASSF5 (Ras association domain family member 5)
- RAB11FIP1 (RAB11 family interacting protein 1)
- GOLGB1 (golgin B1)
- FILIP1L (filamin A interacting protein 1 like)
- GPR35 (G protein-coupled receptor 35)
- RYR1 (ryanodine receptor 1)
- NF2 (NF2, moesin-ezrin-radixin like (MERLIN) tumor suppressor)
- OXNAD1 (oxidoreductase NAD binding domain containing 1)
- NMI (N-myc and STAT interactor)
- DNAJC15 (DnaJ heat shock protein family (Hsp40) member C15)
- VAT1 (vesicle amine transport 1)
- ANKLE2 (ankyrin repeat and LEM domain containing 2)
- ATP2B4 (ATPase plasma membrane Ca2+ transporting 4)
- VEZF1 (vascular endothelial zinc finger 1)
- CCNYL1 (cyclin Y like 1)
- TOR1AIP2 (torsin 1A interacting protein 2)
- RNF167 (ring finger protein 167)
- C19orf25 (chromosome 19 open reading frame 25)
- DDX3X (DEAD-box helicase 3 X-linked)
- ID3 (inhibitor of DNA binding 3)
- COG1 (component of oligomeric golgi complex 1)
- PTCD1 (pentatricopeptide repeat domain 1)
- SLC30A9 (solute carrier family 30 member 9)
- PIGO (phosphatidylinositol glycan anchor biosynthesis class O)
- NCSTN (nicastrin)
- FAM168A (family with sequence similarity 168 member A)
- RB1CC1 (RB1 inducible coiled-coil 1)
- CFAP45 (cilia and flagella associated protein 45)
- GNS (glucosamine (N-acetyl)-6-sulfatase)
- ATF2 (activating transcription factor 2)
- CHEK2 (checkpoint kinase 2)
- PLGRKT (plasminogen receptor with a C-terminal lysine)
- TRIM16 (tripartite motif containing 16)
- CD99 (CD99 molecule (Xg blood group))
- CPOX (coproporphyrinogen oxidase)
- SERINC1 (serine incorporator 1)
- UBR2 (ubiquitin protein ligase E3 component n-recognin 2)
- PCM1 (pericentriolar material 1)
- SCUBE1 (signal peptide, CUB domain and EGF like domain containing 1)
- GNA13 (G protein subunit alpha 13)
- PTK2 (protein tyrosine kinase 2)
- SURF1 (SURF1 cytochrome c oxidase assembly factor)
- ACP6 (acid phosphatase 6, lysophosphatidic)
- HSPB8 (heat shock protein family B (small) member 8)
- RDX (radixin)
- LONP2 (lon peptidase 2, peroxisomal)
- PKN2 (protein kinase N2)
- MBD4 (methyl-CpG binding domain 4, DNA glycosylase)
- RMI2 (RecQ mediated genome instability 2)
- SYNE1 (spectrin repeat containing nuclear envelope protein 1)
- PAK1 (p21 (RAC1) activated kinase 1)
- PTPN12 (protein tyrosine phosphatase non-receptor type 12)
- CCDC134 (coiled-coil domain containing 134)
- CAMLG (calcium modulating ligand)
- GALK2 (galactokinase 2)
- CBR1 (carbonyl reductase 1)
- CCNT1 (cyclin T1)
- CTTN (cortactin)
- PRC1 (protein regulator of cytokinesis 1)
- SLC39A14 (solute carrier family 39 member 14)
- CLCC1 (chloride channel CLIC like 1)
- NDUFAF1 (NADH:ubiquinone oxidoreductase complex assembly factor 1)
- MICALL1 (MICAL like 1)
- OXLD1 (oxidoreductase like domain containing 1)
- CENPB (centromere protein B)
- DDX59 (DEAD-box helicase 59)
- VDAC3 (voltage dependent anion channel 3)
- TPPP (tubulin polymerization promoting protein)
- MED22 (mediator complex subunit 22)
- TOR1AIP1 (torsin 1A interacting protein 1)
- CTNNA1 (catenin alpha 1)
- SURF2 (surfeit 2)
- TRIM47 (tripartite motif containing 47)
- WDR37 (WD repeat domain 37)
- SIPA1L3 (signal induced proliferation associated 1 like 3)
- PARD3B (par-3 family cell polarity regulator beta)
- ENAH (ENAH actin regulator)
- CXXC1 (CXXC finger protein 1)
- MOV10 (Mov10 RNA helicase)

Link: https://cellmodelpassports.sanger.ac.uk/passports/SIDM00844
